Phosphodiesterase 4A (PDE4A)
Therapeutic Target Database, successful target

Gene: PDE4A
Synonyms: cAMP-specific 3',5'-cyclic phosphodiesterase 4A; Type 4A cAMP phosphodiesterase; PDE46; DPDE2
Class: Phosphoric diester hydrolase
EC number: EC 3.1.4.53
Function: Hydrolyzes the second messenger cAMP, which is a key regulator of many important physiological processes.

Drugs by highest clinical status
Approved: Dyphylline (inhibitor); Enprofylline (inhibitor)
Phase 3: DENBUFYLLINE (inhibitor); SOTB07 (inhibitor)
Phase 2: AN-2898 (inhibitor); GPD-1116 (inhibitor); TA-7906 (inhibitor); HT-0712 (inhibitor); TOFIMILAST (inhibitor); AWD-12-281 (inhibitor); LIRIMILAST (inhibitor); Oglemilast (inhibitor); MK-0873 (inhibitor); OX-914 (inhibitor); CC-1088 (inhibitor); Revamilast (inhibitor); Piclamilast (inhibitor); Tofisopam
Phase 1: AVE-8112 (inhibitor); MEM-1414 (inhibitor); GSK-356278 (inhibitor); Ronomilast (inhibitor)
Discontinued in Phase 3: Cilomilast (inhibitor)
Discontinued in Phase 2: GSK256066 (inhibitor); CI-1018 (inhibitor); KW-4490 (inhibitor); V-11294A (inhibitor); Daxalipram (inhibitor); CDP840 (inhibitor); LAS-37779 (inhibitor)
Discontinued in Phase 1: SCH-351591 (inhibitor); YM-976 (inhibitor); D-4418 (inhibitor)
Terminated: TJN-598 (inhibitor); GW-3600 (inhibitor); NIK-616 (inhibitor); Torbafylline (inhibitor); D-22888 (inhibitor)
Investigative: 2,5-Bis-(3,4-dimethoxy-phenyl)-furan (inhibitor); 6-Azido-8-(3-iodo-phenyl)-quinoline (inhibitor); 4-(2,5-Diphenyl-furan-3-yl)-morpholine (inhibitor); 8-(3-Nitro-phenyl)-6-pyridin-4-ylmethyl-quinoline (inhibitor); 6-Imidazol-1-ylmethyl-8-phenyl-quinoline (inhibitor); 2,5-Bis-(3-cyclopentyloxy-4-methoxy-phenyl)-furan (inhibitor); L-791943 (inhibitor); 8-(3-Azido-phenyl)-6-iodo-quinoline (inhibitor); (2,5-Diphenyl-furan-3-yl)-phenyl-methanone (inhibitor); NIS-62949 (inhibitor); 8-(3-Azido-phenyl)-6-pyridin-4-ylmethyl-quinoline (inhibitor); 1-Butyl-3-methyl-3,7-dihydro-purine-2,6-dione (inhibitor); 1-Methyl-3-propyl-3,7-dihydro-purine-2,6-dione (inhibitor); 8-(3-Nitro-phenyl)-6-phenyl-[1,7]naphthyridine (inhibitor); Benzyl-(2-thiophen-2-yl-quinazolin-4-yl)-amine (inhibitor); Benzyl-(2-imidazol-1-yl-quinazolin-4-yl)-amine (inhibitor); CI-1044 (inhibitor); RS-14491 (inhibitor); NITRAQUAZONE (inhibitor); (R)-Rolipram (inhibitor); Benzyl-(2-pyridin-3-yl-quinazolin-4-yl)-amine (inhibitor); (S)-Rolipram (inhibitor); AL-59640 (inhibitor); ZL-N-91 (inhibitor); CH-3697 (inhibitor); KF-66490 (inhibitor); Benzyl-(2-phenyl-quinazolin-4-yl)-amine (inhibitor); L-454560 (inhibitor); CHF-5480 (inhibitor); ASP-3258 (inhibitor); TAS-203 (inhibitor); OCID-2987 (inhibitor); CD-160130 (inhibitor); Benzyl-(2-pyridin-4-yl-quinazolin-4-yl)-amine (inhibitor); L-869298 (inhibitor); SOPHOFLAVESCENOL (inhibitor); UCB-101333-3 (inhibitor); RS-25344 (inhibitor); ROLIPRAM (inhibitor); KURARINOL (inhibitor); KURAIDIN (inhibitor); isobutylmethylxanthine (inhibitor)
